Organism: Homo sapiens
Source: CellMarker 2.0
Tissue: Skin
Condition: Extra-Mammary Paget’s Disease

Marker genes (1):
- PECAM1 (platelet and endothelial cell adhesion molecule 1): experiment (PMID 32457396)

Cell type: Endothelial cell, Skin, Extra-Mammary Paget’s Disease
Cell Ontology: CL:0000115
Papers: The Msi1-mTOR pathway drives the pathogenesis of mammary and extramammary Paget's disease. Cell research 2020 (PMID 32457396)
